# haltere development (GO:0007482)

Organism: Drosophila melanogaster
Source: FlyEnrichr library GO Biological Process GeneRIF Predicted zscore
Set type: genes predicted for the term from their co-expression with genes already linked to it

Genes (122):
grh, Fas3, knk, fz2, jing, Inx2, Cirl, fj, qsm, emc, hid, robo2, stan, mirr, shf, Egfr, hbs, fw, so, drl, numb, Dlish, tara, hth, vvl,
ed, wg, Toll-7, sog, heph, AGO1, PlexB, esn, sinu, bowl, Lrt, Gli, mth, elB, salm, dpp, sdk, ara, vari, shg, vg, fz, sn, Sema2b, fng,
salr, br, sas, Nrg, ab, Ptp10D, H15, sd, dlp, rols, tkv, dally, CtBP, Tollo, zip, ft, Inx3, Gfat1, nkd, sano, uif, lbl, Dad, mew, tup,
tnc, ci, pyd, Antp, Cad96Ca, Doc2, 18w, mid, exd, rn, nmo, CBP, B-H1, kn, Ser, ogre, eyg, Dll, Psi, wnd, pk, mav, Sp1, kkv, Act5C,
en, TBPH, trn, bou, gukh, Sxl, Nrx-IV, noc, crb, nub, Wnt5, ss, ds, B-H2, Cad99C, EcR, ec, grn, hh, ihog, N, Delta
